Gene group: SIK family kinases (SIK)
Species: Homo sapiens
Database: HGNC gene groups
Description: References: PMID:33861845.
Identifier: HGNC group 2131
Parent terms: subgroup of CAMK-like family

Members (3):
- SIK3 (SIK family kinase 3)
- SIK2 (salt inducible kinase 2)
- SIK1 (salt inducible kinase 1)
